Asthenopia
Mus musculus, Rat Genome Database disease ontology annotations

Term generally used to describe complaints related to refractive error, ocular muscle imbalance, including pain or aching around the eyes, burning and itchiness of the eyelids, ocular fatigue, and headaches.

Identifier: DOID:9003610
Synonyms: accommodative strain; Eye Fatigue; Eyestrain; visual fatigue
Parent terms: is a eye disease
Evidence codes: IEP expression pattern

Genes annotated directly (1):
- Il10 (interleukin 10): IEP PMID:20415740
